Organism: Mus musculus
Source: Alliance of Genome Resources curated wild-type expression
Aspect: anatomical structure

Genes expressed here (41):
- Kcnq4 (potassium voltage-gated channel, subfamily Q, member 4): (TS28, RT-PCR) PMID:17292869; (TS27, immunohistochemistry) PMID:17292869; 4 more
- Gpsm2 (G-protein signalling modulator 2 (AGS3-like, C. elegans)): (TS27, immunohistochemistry) PMID:28346477
- Otop1 (otopetrin 1): (TS28, immunohistochemistry) PMID:20554841; (TS27, immunohistochemistry) PMID:20554841
- Sorcs2 (sortilin-related VPS10 domain containing receptor 2): (TS27, immunohistochemistry) PMID:28346477; (TS26, immunohistochemistry) PMID:28346477
- Prr15 (proline rich 15): (TS25, RNA in situ) PMID:12768423
- Mef2d (myocyte enhancer factor 2D): (TS24, RT-PCR) PMID:30995482
- Tectb (tectorin beta): (TS28, immunohistochemistry) PMID:20554841
- Otog (otogelin): (TS27, immunohistochemistry) PMID:11506947; (TS23, immunohistochemistry) PMID:11506947; 1 more
- Rest (RE1-silencing transcription factor): (TS24, RT-PCR) PMID:30995482
- Ccdc50 (coiled-coil domain containing 50): (TS28, immunohistochemistry) PMID:17503326
- Ptprq (protein tyrosine phosphatase receptor type Q): (TS28, immunohistochemistry) PMID:14534255
- Tmc2 (transmembrane channel-like gene family 2): (TS27, RNA in situ) PMID:22105175; (TS28, knock-in reporter) PMID:22105175
- Tjp1 (tight junction protein 1): (TS27, immunohistochemistry) PMID:17666436
- Emx2 (empty spiracles homeobox 2): (TS22, RNA in situ) PMID:20152827
- Myo6 (myosin VI): (TS26, immunohistochemistry) PMID:22159122
- Srrm3 (serine/arginine repetitive matrix 3): (TS24, RT-PCR) PMID:30995482
- Clic5 (chloride intracellular channel 5): (TS28, immunohistochemistry) PMID:17021174; (TS27, immunohistochemistry) PMID:17021174
- Lfng (LFNG O-fucosylpeptide 3-beta-N-acetylglucosaminyltransferase): (TS23, RNA in situ) PMID:29139542; (TS23, RNA in situ) PMID:19540218
- Barhl1 (BarH like homeobox 1): (TS27, RNA in situ) PMID:12091321; (TS26, RNA in situ) PMID:12091321; 1 more
- Mir96 (microRNA 96): (TS27, RNA in situ) PMID:28941704
- Srrm4 (serine/arginine repetitive matrix 4): (TS27, RNA in situ) PMID:23055939; (TS28, RNA in situ) PMID:23055939
- Erc2 (ELKS/RAB6-interacting/CAST family member 2): (TS24, RT-PCR) PMID:30995482
- Lhx3 (LIM homeobox protein 3): (TS23, knock-in reporter) PMID:29508544; (TS28, knock-in reporter) PMID:29508544; 1 more
- Sobp (sine oculis binding protein): (TS27, RNA in situ) PMID:18579736
- Plxna3 (plexin A3): (TS24, RNA in situ) PMID:11241833
- Myo7a (myosin VIIA): (TS28, immunohistochemistry) PMID:28729444; (TS28, immunohistochemistry) PMID:20554841; 2 more
- Gas1 (growth arrest specific 1): (TS27, RNA in situ) PMID:29139542
- Parp6 (poly (ADP-ribose) polymerase family, member 6): (TS24, RT-PCR) PMID:30995482
- Cacna1d (calcium channel, voltage-dependent, L type, alpha 1D subunit): (TS24, RT-PCR) PMID:30995482; (TS24, RNA in situ) PMID:19959638
- Gnai3 (G protein subunit alpha i3): (TS27, immunohistochemistry) PMID:28346477
- Tmc1 (transmembrane channel-like gene family 1): (TS28, knock-in reporter) PMID:22105175
- Lrig2 (leucine-rich repeats and immunoglobulin-like domains 2): (TS28, knock-in reporter) PMID:24086156
- Sox10 (SRY (sex determining region Y)-box 10): (TS27, knock-in reporter) PMID:19748502
- Sox2 (SRY (sex determining region Y)-box 2): (TS22, immunohistochemistry) PMID:34124068
- Plxna1 (plexin A1): (TS24, RNA in situ) PMID:11241833
- Pax2 (paired box 2): (TS24, immunohistochemistry) PMID:30410537; (TS24, immunohistochemistry) PMID:11793341
- Prkcz (protein kinase C, zeta): (TS27, immunohistochemistry) PMID:28346477
- Nhlh1 (nescient helix loop helix 1): (TS26, knock-in reporter) PMID:17004922
- Mir182 (microRNA 182): (TS27, RNA in situ) PMID:28941704; (TS24, RNA in situ) PMID:21360794
- Rbm24 (RNA binding motif protein 24): (TS27, immunohistochemistry) PMID:30133047
- Shroom2 (shroom family member 2): (TS27, immunohistochemistry) PMID:17666436

Structure: macula of utricle
Identifier: EMAPA:35535
Parent terms: is a macula of vestibular component; part of utricle
